Organism: Mus musculus
Source: Alliance of Genome Resources disease annotations
Evidence codes: IEA electronic annotation

Associated genes (8):
- Cyp2d40 (cytochrome P450, family 2, subfamily d, polypeptide 40): implicated via orthology, IEA based on CYP2D6 (Hsa)
- Cyp2d22 (cytochrome P450, family 2, subfamily d, polypeptide 22): implicated via orthology, IEA based on CYP2D6 (Hsa)
- Cyp2d10 (cytochrome P450, family 2, subfamily d, polypeptide 10): implicated via orthology, IEA based on CYP2D6 (Hsa)
- Cyp2d26 (cytochrome P450, family 2, subfamily d, polypeptide 26): implicated via orthology, IEA based on CYP2D6 (Hsa)
- Cyp2d34 (cytochrome P450, family 2, subfamily d, polypeptide 34): implicated via orthology, IEA based on CYP2D6 (Hsa)
- Cyp2d11 (cytochrome P450, family 2, subfamily d, polypeptide 11): implicated via orthology, IEA based on CYP2D6 (Hsa)
- Cyp2d9 (cytochrome P450, family 2, subfamily d, polypeptide 9): implicated via orthology, IEA based on CYP2D6 (Hsa)
- Cyp2d12 (cytochrome P450, family 2, subfamily d, polypeptide 12): implicated via orthology, IEA based on CYP2D6 (Hsa)

Disease: extrapyramidal and movement disease
Identifier: DOID:13839
Parent terms: is a movement disease
